Set: snap29
Species: Homo sapiens
Database: Harmonizome dataset GeneRIF Biological Term Annotations
Description: synaptosomal-associated protein, 29kDa. This gene, a member of the SNAP25 gene family, encodes a protein involved in multiple membrane trafficking steps. Two other members of this gene family, SNAP23 and SNAP25, encode proteins that bind a syntaxin protein and mediate synaptic vesicle membrane docking and fusion to the plasma membrane. The protein encoded by this gene binds tightly to multiple syntaxins and is localized to intracellular membrane structures rather than to the plasma membrane. While the protein is mostly membrane-bound, a significant fraction of it is found free in the cytoplasm. Use of multiple polyadenylation sites has been noted for this gene. [provided by RefSeq, Jul 2008] (NCBI Entrez Gene Database, 9342)
Set type: biological term
Association: gene-biological term associations from literature-supported statements describing functions of genes
Measurement: association by literature curation

Genes (3):
- SNAP29 (synaptosome associated protein 29)
- CTNNB1 (catenin beta 1)
- OGT (O-linked N-acetylglucosamine (GlcNAc) transferase)
